# retinal cone cell development

Organism: Canis lupus familiaris
Source: Gene Ontology annotations
Aspect: biological process
Evidence codes: IEA electronic annotation; ISS sequence or structural similarity

Development of a cone cell, one of the sensory cells in the eye that reacts to the presence of light. Cone cells contain the photopigment iodopsin or cyanopsin and are responsible for photopic (daylight) vision.

Genes annotated directly (4):
- THY1 (Thy-1 cell surface antigen): involved in, IEA
- USH1C (USH1 protein network component harmonin): involved in, IEA
- RP1 (RP1 axonemal microtubule associated): involved in, IEA; ISS
- CRB2 (crumbs cell polarity complex component 2): involved in, IEA

Identifier: GO:0046549
Parent terms: is a eye photoreceptor cell development; part of retinal cone cell differentiation
